GO term: semicircular canal development
Species: Rattus norvegicus
Database: Gene Ontology annotations
Description: The progression of the semicircular canal from its initial formation to the mature structure.
Identifier: GO:0060872
Parent terms: is a tube development; is a animal gross anatomical part developmental process; part of inner ear development
Child terms with annotated genes: semicircular canal morphogenesis (10); anterior semicircular canal development (1); lateral semicircular canal development (1)
Aspect: biological process
Evidence codes: ISO sequence orthology

Genes annotated directly (1):
- Gata2 (GATA binding protein 2): acts upstream of or within, ISO

Further genes annotated to more specific terms (11):
- Chd7 (chromodomain helicase DNA binding protein 7)
- Nr4a3 (nuclear receptor subfamily 4, group A, member 3)
- Eya1 (EYA transcriptional coactivator and phosphatase 1)
- Tbx1 (T-box transcription factor 1)
- Tbx3 (T-box transcription factor 3)
- Fgf3 (fibroblast growth factor 3)
- Hoxa1 (homeobox A1)
- Zeb1 (zinc finger E-box binding homeobox 1)
- Gli3 (GLI family zinc finger 3)
- Sparc (secreted protein acidic and cysteine rich)
- Fgf10 (fibroblast growth factor 10)
